Ehlers-Danlos syndrome classic-like 1
Homo sapiens, Alliance of Genome Resources disease annotations

An Ehlers-Danlos syndrome that is characterized by hyperextensible skin, hypermobile joints, and tissue fragility and that has material basis in omozygous or heterozygous mutation in the tenascin-XB gene (TNXB) on chromosome 6p21.

Identifier: DOID:0080731
Synonyms: EDSCLL; EDS due to TNX deficiency; Ehlers-Danlos-like syndrome due to tenascin-X deficiency; Ehlers-Danlos syndrome caused by tenascin-X deficiency; Ehlers-Danlos syndrome, classic-like; Ehlers-Danlos syndrome due to tenascin-X deficiency
Parent terms: is a autosomal recessive disease; is a Ehlers-Danlos syndrome
Evidence codes: IAGP association of genotype and phenotype

Associated genes (1):
- TNXB (tenascin XB): implicated, IAGP
